huMAP
Organism: Homo sapiens
Source: Enrichr
Each entry lists proteins that physically interact with the named protein or belong to its complex.

PCGF1: RYBP, KDM2B, BCL6, YAF2, BCOR, BCORL1, ACTL8
EPS15: FCHO2, STON2, BMP2K, AAK1, AP2A1, PIK3C2A, AP2M1
STON2: FCHO2, AP2B1, BMP2K, AAK1, AP2A1, PIK3C2A, AP2M1
TUBA3E: CCT6A, CCT2, TXNDC9, TUBB4A, CCT5
BMI1: RNF2, CBX7, PHC3, PHC2, RING1, CBX4
ALDOC: ISYNA1, GALE, GSTO2, GORASP2, PGP, PGD
MPPED1: MPPED2, PHKG2, PHKA2, PHKB, PHKA1, NR2F6
IDH1: PKM, IDH3G, IDH2, HAAO, HPD
CERCAM: ARSA, NAGLU, POFUT4, MAN2B1, SGSH
SEPT7: SEPTIN9, SEPTIN11, SEPTIN8, CDC42EP4, SEPTIN2, SEPTIN5, SEPTIN6
SMNDC1: SF3A2, SF3A3, DHX38, LSM2, SNRPB2, SF3A1, LSM3
PPP3CC: RCAN1, RCAN3, NFATC4, NFATC1, SIK3
PBRM1: SMARCD2, ACTL6A, SMARCE1, ARID1A, SMARCA2, BRD7, SMARCA4
THBS3: C5orf34, IQSEC2, FANCB, THBS1, THBS4
GDPD1: ORM2, ORM1, HBB, HP, APOA2, CP, CFB
TNFSF13B: SIRAL2, PDSS1, MAP3K15, MAP3K5, MAP3K6, FHIP2A
CCT2: CCT6B, FASN, TCEA1, TXNDC9, DNAJC19
PDCL3: CCT4, CCT2, HGH1, PDCD5, PDCL, TXNDC9, CCT8
MYZAP: RECQL5, POLR2F, POLR2G, GPN1, POLR2I, RPAP2, POLR2J, GPN2
RPL37: RPL36AL, RPL3, RPL21, RPL27A, FAU, RPL39, RPS3, RPS15A
RPL3L: RPL11, RPL21, RPS9, RPL27A, FAU
GFOD1: CARD10, GFOD2, RALGAPA1, RALGAPA2, FBXO9
SMC6: NSMCE4A, SLF2, NSMCE3, NSMCE2, NSMCE1, SMC5
FAM60A: BRMS1, SIN3A, BRMS1L, SUDS3, ARID4A, ING1, SAP30
POMK: BRIP1, PKDCC, TMEM120A, S1PR2, SLC35F2
POLR2J: POLR2B, POLR2G, GPN1, RPRD1B, GPN2
FAM45A: COMMD9, COMMD10, COMMD3, COMMD4, CCDC22, COMMD2, CCDC93, VPS29
COMMD8: COMMD9, COMMD10, COMMD3, COMMD2, VPS29, COMMD5
COG5: COG8, COG7, COG6, COG4, COG3, COG2, COG1
COG2: COG8, COG7, COG6, COG4, COG3, COG1
UBE2V1: FAHD1, QDPR, HSD17B14, SORD, DYNLRB2, UBE2N
RFC3: PCNA, RFC4, RFC5, RPL10, RFC1
WTAP: PRPF8, VIRMA, METTL3, CBLL2, CBLL1, EFTUD2
RCOR1: HDAC1, GSE1, HMG20B, HMG20A, RCOR3
JADE2: ING5, ING4, MEAF6, AARSD1, KAT7
USP7: ZNF609, BCL6, TRIM27, ETV6, ACTL8, DHX40
GNAI1: GNG11, GNG4, GNB1, GNAT3, RGS14, RGS12, GNAI3
GDI1: RAB12, RAB35, RAB4A, RAB8B, RAB6A
ZCRB1: LARP1, ZNF771, CCDC137, RPS5, CHERP, FTSJ3, ZCCHC3, LARP7
PRDM15: TOE1, LTV1, ZCRB1, RPS5, TSR1, GZF1, CHERP
